Organism: Canis lupus familiaris
Source: Gene Ontology annotations
Aspect: biological process
Evidence codes: IBA biological aspect of ancestor; IEA electronic annotation; ISS sequence or structural similarity

Genes annotated directly (3):
- SKAP1 (src kinase associated phosphoprotein 1): involved in, IBA; IEA
- PODXL (podocalyxin like): involved in, IBA; IEA; ISS
- PIEZO1 (piezo type mechanosensitive ion channel component 1): involved in, IEA

GO term: positive regulation of cell-cell adhesion mediated by integrin
Any process that activates or increases the frequency, rate, or extent of cell-cell adhesion mediated by integrin.
Identifier: GO:0033634
Synonyms: positive regulation of cell-cell adhesion mediated by integrin complex
Parent terms: is a positive regulation of cell-cell adhesion; is a positive regulation of cell adhesion mediated by integrin; is a regulation of cell-cell adhesion mediated by integrin
Regulates: positively regulates cell-cell adhesion mediated by integrin
